# S-adenosyl-L-methionine transmembrane transporter activity

Organism: Xenopus tropicalis
Source: Gene Ontology annotations
Aspect: molecular function
Evidence codes: IBA biological aspect of ancestor; ISS sequence or structural similarity

Enables the transfer of S-adenosylmethionine from one side of a membrane to the other. S-adenosylmethionine is S-(5'-adenosyl)-L-methionine, an important intermediate in one-carbon metabolism.

Genes annotated directly (1):
- slc25a26 (solute carrier family 25 (S-adenosylmethionine carrier), member 26): enables, ISS; IBA

Identifier: GO:0000095
Synonyms: S-adenosyl methionine permease activity; S-adenosyl methionine transporter activity; S-adenosylmethionine permease activity; S-adenosylmethionine transmembrane transporter activity; SAM transmembrane transporter activity
Parent terms: is a sulfur compound transmembrane transporter activity
Child terms with annotated genes: S-adenosyl-L-methionine:S-adenosyl-L-homocysteine antiporter activity (1)
